Set: Liver-L1-Plasma
Species: Homo sapiens
Database: Enrichr library Azimuth 2023
Set type: marker genes of a cell type
Resource: https://azimuth.hubmapconsortium.org/

Genes (9):
CD27, DERL3, FKBP11, HERPUD1, ITM2C, MZB1, SEC11C, SSR4, XBP1
